# alpha-beta T cell differentiation

Organism: Gallus gallus
Source: Gene Ontology annotations
Aspect: biological process
Evidence codes: IEA electronic annotation

The process in which a precursor cell type acquires the specialized features of an alpha-beta T cell. An alpha-beta T cell is a T cell that expresses an alpha-beta T cell receptor complex.

Genes annotated directly (1):
- ANXA1 (annexin A1): involved in, IEA

Further genes annotated to more specific terms (22):
- ASCL2 (achaete-scute family bHLH transcription factor 2)
- ATF2 (activating transcription factor 2)
- EOMES (eomesodermin)
- TOX (thymocyte selection associated high mobility group box)
- PDP2 (pyruvate dehyrogenase phosphatase catalytic subunit 2)
- ZBTB7B (zinc finger and BTB domain containing 7B)
- ENTPD7 (ectonucleoside triphosphate diphosphohydrolase 7)
- STAT4 (signal transducer and activator of transcription 4)
- PIK3R1 (phosphoinositide-3-kinase regulatory subunit 1)
- TBX21 (T-box transcription factor 21)
- RSAD2 (radical S-adenosyl methionine domain containing 2)
- A0A8V0XN35
- IL10 (interleukin 10)
- ITK (IL2 inducible T-cell kinase)
- MTOR (mechanistic target of rapamycin)
- KMT2A (lysine methyltransferase 2A)
- GATA3 (GATA binding protein 3)
- MYB (MYB proto-oncogene, transcription factor)
- NFKBIZ (NFKB inhibitor zeta)
- TNFSF8 (tumor necrosis factor superfamily member 8)
- IL12B (interleukin 12B)
- IRF4 (interferon regulatory factor 4)

Identifier: GO:0046632
Synonyms: alpha-beta T lymphocyte differentiation; alpha-beta T-cell differentiation; alpha-beta T-lymphocyte differentiation
Parent terms: is a T cell differentiation; is a alpha-beta T cell activation
Child terms with annotated genes: NK T cell differentiation (4); alpha-beta T cell lineage commitment (4); CD4-positive, alpha-beta T cell differentiation (17); CD8-positive, alpha-beta T cell differentiation (3)
